Sminthopsis archeri: curated Gene Ontology annotations
Source: UniProt-GOA
Evidence codes: ISS sequence or structural similarity

mitochondrial inner membrane (cellular component, GO:0005743)
- MT-CYB (Cytochrome b): located in, ISS
